# RBAK (RB associated KRAB zinc finger)

Organism: Homo sapiens
Source: ChEA3 tissue library, muscle
Content: genes co-expressed with the factor in samples of this tissue

Co-expressed genes (300):
ZNF644, WAPL, ZNF510, PIK3CA, CEP97, RANBP2, PHF3, ZNF148, ERCC6L2, CCNT1, ZNF614, ARFGEF1, PGGT1B, SENP6, CLOCK, ZNF292, TRIM33, ZNF189, ARHGAP5, MTX3, ZNF484, DMXL1, ZNF606, RBM27, BDP1,
INTS2, ZDHHC17, MAP3K2, ATF2, FANCM, PTAR1, ATRX, ICE1, SLK, RLF, CPLANE1, CHD9, PHIP, ZNF770, AHCTF1, ZNF84, RB1CC1, LMBRD2, SCAF11, CEP295, FOXN2, ZNF12, APC, MTMR9, ANKRD26,
VPS54, EPC2, NUFIP2, LTN1, QSER1, SETD2, LCORL, ZNF451, ALMS1, USP34, ZBTB41, ITCH, MPHOSPH9, SBNO1, ANKRD17, ZMYM4, PIKFYVE, CCDC186, RC3H2, VCPIP1, BLTP3B, ZFYVE16, ERBIN, SPAST, MLH3,
ZNF81, BRWD1, TNKS, MAP4K3, LATS1, DICER1, OTULIN, ZNF800, ZNF776, ZZZ3, RLIM, USP9X, LPGAT1, TOGARAM1, ATAD2B, CAPN7, ZDBF2, KLF12, MTREX, ZNF507, ZBTB11, LARP4, LRP6, MIER3, TRIP11,
PPP6R3, MSH3, CAMSAP2, TPR, UFL1, ZC3H11A, BRAF, MED13, PRMT9, MGA, RAB3GAP2, RO60, ZFP30, NHLRC2, PHC3, PDZD8, FAM135A, DCUN1D1, PWWP2A, SMAD4, MARCHF7, CDK13, CEP192, ARID2, USP37,
PBRM1, DOP1A, NEMF, RP11-526D8.11, TASOR2, NPAT, OPA1, KMT5B, ZMYM2, BCLAF1, ZNF197, TBL1XR1, ELK4, ZNF639, LNPK, TRAPPC8, PEX13, PHF20L1, UBR1, MYSM1, COG3, SNX13, PCF11, MAPK8, KRR1,
NAA15, YTHDC2, IBTK, NAA35, SETX, CCNT2, CACUL1, RBM41, TLK2, ODR4, AP4E1, SEPSECS, NAA25, SCAF8, COG5, FBXO38, BMPR1A, LARP1B, CEP95, MKLN1, ESCO1, ZBED6, JMY, HCFC2, BNIP2,
BRD10, BPTF, CCDC66, DST, GPBP1L1, PAPOLG, SUDS3, LCOR, RSBN1, CHML, STRN, XIAP, ZNF417, DDX6, CENPC, CNOT6L, ZNF615, RICTOR, UBE3A, VPS13C, ZNF134, CRNKL1, RTTN, MAN1A2, POLK,
SMC5, PIK3C3, GDAP2, MALT1, WDFY3, G3BP1, REST, TOP2B, SMC6, TRPM7, ALS2, KRIT1, BIRC6, BLTP1, BOD1L1, MFN1, ZBTB37, LRBA, GSK3B, PPP4R3A, HEATR5B, HOOK3, AGGF1, ZFR, MYO9A,
SLC30A9, ZNF780B, SF3B1, SACS, ZNF782, TRIP12, GAPVD1, PURA, RSF1, LEMD3, NIPBL, HELZ, ATR, DMTF1, RNF180, CEP44, AFG2A, SENP5, RNF6, GPATCH2L, INPP4B, XRN1, GOLGB1, ATM, CEP57,
ZDHHC21, DHX36, ZNF721, PPP4R2, ARFGEF2, GTF2A1, SOCS6, TENT2, DYRK1A, ZFX, SMAD5, KLHL28, NEK1, MATR3, LIN54, U2SURP, MFAP3, TET2, DENND4C, RBM12B, SP3, FNIP1, SWT1, PIK3R4, ZNF655,
HIPK3, ATF7IP, RBM39, NFXL1, RAPGEF6, LNPEP, ZNF649, ATG2B, ZNF573, USP32, ARID4A, POU2F1, ANGEL2, LIN7C, NF1, TMEM161B, AFF4, RSBN1L, NSD3, AKAP9, MAPK6, ZNF24, EPM2AIP1, SREK1, RNF169
